Organism: Homo sapiens
Source: miEAA, NPInter mature

microRNAs (11):
hsa-miR-16-1-3p hsa-miR-323a-3p hsa-miR-4328 hsa-miR-448 hsa-miR-452-3p hsa-miR-491-3p hsa-miR-495-3p hsa-miR-551b-3p hsa-miR-5688 hsa-miR-582-3p hsa-miR-656-3p

microRNA set: XYLT1
